Curated Gene Ontology annotations of one organism
Evidence codes: ISS sequence or structural similarity

glycerol metabolic process (biological process, GO:0006071)
- glpK (Glycerol kinase): involved in, ISS

cell outer membrane (cellular component, GO:0009279)
- omp2a (Porin Omp2a): located in, ISS
- omp2b (Porin Omp2b): located in, ISS

glycerol kinase activity (molecular function, GO:0004370)
- glpK: enables, ISS

protein homodimerization activity (molecular function, GO:0042803)
- hemF (Oxygen-dependent coproporphyrinogen-III oxidase): enables, ISS

Organism: Brucella canis ATCC 23365
